Organism: Homo sapiens
Source: miEAA, HMDD precursor

microRNAs (1):
- hsa-mir-150

microRNA set: Early-Stage Small-Cell Lung Carcinoma
